# phosphate ion homeostasis

Organism: Homo sapiens
Source: Harmonizome dataset GO Biological Process Annotations 2025
Set type: biological process
Association: gene-biological process associations from curated gene annotations
Measurement: association by literature curation

Any process involved in the maintenance of an internal steady state of phosphate ions within an organism or cell. (Gene Ontology, GO_0055062)

Genes (13):
ABCC6, ENPP1, FGF23, FGFR4, GCM2, SFRP4, SLC17A6, SLC17A8, SLC34A1, SLC34A2, SLC34A3, TMEM174, XPR1

Link: http://amigo.geneontology.org/amigo/term/GO:0055062
